Organism: Danio rerio
Source: Gene Ontology annotations
Aspect: biological process
Evidence codes: IBA biological aspect of ancestor; IEA electronic annotation; IGI genetic interaction; IMP mutant phenotype; ISS sequence or structural similarity

Genes annotated directly (23):
- lin9 (lin-9 DREAM MuvB core complex component): acts upstream of or within, IMP PMID:19278998 | involved in, IBA
- dmbx1b (diencephalon/mesencephalon homeobox 1b): acts upstream of or within, IMP PMID:20860823
- dmbx1a (diencephalon/mesencephalon homeobox 1a): acts upstream of or within, IMP PMID:20860823
- rpl36 (ribosomal protein L36): acts upstream of or within, IMP PMID:15138505
- rpl35 (ribosomal protein L35): acts upstream of or within, IMP PMID:15138505; IGI with ZFIN:ZDB-GENO-200625-7 PMID:29805750
- rps8a (ribosomal protein S8a): acts upstream of or within, IMP PMID:15138505
- atoh7 (atonal bHLH transcription factor 7): acts upstream of or within, IMP PMID:11430806
- mdm2 (MDM2 proto-oncogene): acts upstream of or within, IMP PMID:20075382 | involved in, IEA
- rps7 (ribosomal protein S7): acts upstream of or within, IMP PMID:15138505
- fbxo5 (F-box protein 5): acts upstream of or within, IMP PMID:19704007
- sema3d (sema domain, immunoglobulin domain (Ig), short basic domain, secreted, (semaphorin) 3D): acts upstream of or within, IMP PMID:16971468
- gadd45aa (growth arrest and DNA damage inducible alpha a): involved in, IEA; IBA
- ssrp1a (structure specific recognition protein 1a): acts upstream of or within, IMP PMID:23515471
- rpl36a (ribosomal protein L36A): acts upstream of or within, IMP PMID:15138505
- rps15a (ribosomal protein S15a): acts upstream of or within, IMP PMID:15138505
- rab11fip4a (RAB11 family interacting protein 4 (class II) a): acts upstream of or within, IMP PMID:16457799 | involved in, IEA
- ptena (phosphatase and tensin homolog A): involved in, IBA; IEA
- irx1a (iroquois homeobox 1a): acts upstream of or within, IGI with ZFIN:ZDB-GENO-210317-18 PMID:31450023
- rpl13 (ribosomal protein L13): acts upstream of or within, IMP PMID:15138505
- kif11 (kinesin family member 11): acts upstream of or within, IMP PMID:24370453
- reck (reversion-inducing-cysteine-rich protein with kazal motifs): acts upstream of or within, IGI with ZFIN:ZDB-GENO-200625-7 PMID:29805750
- rps18 (ribosomal protein S18): acts upstream of or within, IMP PMID:15138505
- pes1 (pescadillo ribosomal biogenesis factor 1): acts upstream of or within, IMP PMID:22384214 | involved in, ISS

Genes annotated directly: involved in, ISS (8):
- bap1 (BRCA1 associated deubiquitinase 1)
- bop1 (BOP1 ribosomal biogenesis factor)
- dtl (denticleless E3 ubiquitin protein ligase adapter)
- hsp90ab1 (heat shock protein 90 alpha family class B member 1)
- phactr4a (phosphatase and actin regulator 4a)
- phactr4b (phosphatase and actin regulator 4b)
- sirt2 (sirtuin 2 (silent mating type information regulation 2, homolog) 2 (S. cerevisiae))
- wdr12 (WD repeat domain 12)

Genes annotated directly: involved in, IBA (9):
tsc2 fyrd1 tsc1a cops5 gper1 txlng zgc:86598 tsc1b jund

Genes annotated directly: involved in, IEA (37):
- abl1 (ABL proto-oncogene 1, non-receptor tyrosine kinase)
- cables2a (Cdk5 and Abl enzyme substrate 2a)
- cables2b (Cdk5 and Abl enzyme substrate 2b)
- cdk11b (cyclin dependent kinase 11B)
- cdk12 (cyclin dependent kinase 12)
- cdk13 (cyclin dependent kinase 13)
- cdk14 (cyclin dependent kinase 14)
- cdk15 (cyclin dependent kinase 15)
- cdk16 (cyclin dependent kinase 16)
- cdk17 (cyclin dependent kinase 17)
- cdk18 (cyclin dependent kinase 18)
- cdk19 (cyclin dependent kinase 19)
- cdk20 (cyclin dependent kinase 20)
- cdk21 (cyclin-dependent kinase 21)
- cdk4 (cyclin dependent kinase 4)
- cdk6 (cyclin dependent kinase 6)
- cdk8 (cyclin dependent kinase 8)
- cdk9 (cyclin dependent kinase 9)
- cdkl1 (cyclin dependent kinase like 1 (CDC2 related kinase))
- cdkn1a (cyclin dependent kinase inhibitor 1A)
- cdkn1ba (cyclin dependent kinase inhibitor 1Ba)
- cdkn1cb (cyclin dependent kinase inhibitor 1Cb)
- dot1l (DOT1 like histone lysine methyltransferase)
- kat14 (lysine acetyltransferase 14)
- mdm4 (MDM4 regulator of p53)
- pclaf (PCNA clamp associated factor)
- ppm1g (protein phosphatase, Mg2+/Mn2+ dependent, 1G)
- ptenb (phosphatase and tensin homolog B)
- rbl2 (retinoblastoma-like 2 (p130))
- rgcc
- si:ch1073-459b3.2 (si:ch1073-459b3.2)
- si:dkey-27i16.2 (si:dkey-27i16.2)
- tada2a (transcriptional adaptor 2A)
- tfdp1b (transcription factor Dp-1, b)
- usp16 (ubiquitin specific peptidase 16)
- yeats2 (YEATS domain containing 2)
- zzz3 (zinc finger, ZZ-type containing 3)

Further genes annotated to more specific terms (214):
abraxas1, ambra1a, ambra1b, anapc1, anapc15, anapc2, anapc4, anapc5, anapc7, ankrd53, asah2, atm, atr, atrip, aurkb, aven, axin2, babam1, babam2, banp, birc6, bora, brinp2, brinp3b, btc,
bub1, bub1ba, bub1bb, c1ql4l, cbln5, ccnd1, ccne1, ccnf, ccsapa, cdc14ab, cdc14b, cdc25b, cdc25d, cdc26, cdk10, cdkn2, cdkn2d, cdt1, cenpe, cenpf, cenpw, cep120, cep63, cep76, chek1,
chek2, chfr, chmp4bb, chordc1b, cp110, csnk2a2b, cspp1a, cspp1b, dbf4b, ddb1, ddx4, dis3l2, dlg1a, dlg1b, dync1li1, dync1li2, e2f7, e2f8, ect2, eif2ak4, entr1, epgn, etaa1b, etv5b, ewsr1a,
faap100, fbxo43, fsd1, gabrr1, gcna, gnl3, gpr132a, gpr132b, haspin, hormad1, ikbkb, insm1a, insm1b, insm2, ints13, ints3, irag2, kank2, kat2b, klhl13, klhl21, kntc1, mad2l1bp, map9, mastl,
mdc1, mettl3, miip, mki67, mre11a, mrnip, mus81, myo16, nabp1a, nabp2, nat9, nbn, ndc80, nek10, nme6, npm1a, npm1b, nupr1b, pagr1, pdcd2, pdik1l, pim2, pim3, pimr100, pimr109,
pimr117, pimr124, pimr140, pimr141, pimr142, pimr151, pimr154, pimr156, pimr157, pimr158, pimr167, pimr175, pimr211, pimr64, pimr65, pimr66, pimr67, pimr68, pimr81, pla2g4aa, pla2g4ab, plk4, ppp1r13ba, ppp1r13bb, ppp1r35,
ppp2r2d, rab11fip3, rab11fip4b, rab25a, rad17, rad9a, rad9b, rae1, rcc2, rhno1, rmi2, rnf167, rock2a, rock2b, rrm1, sack1d, sass6, saxo6, scrib, senp6a, si:dkey-112g5.3, si:dkey-265c15.9, si:dkey-93l1.6, si:dkeyp-115e12.6, si:rp71-68n21.9,
siah2l, smc1b, spag5, spdl1, spice1, stil, swap70b, sycp1, tex14, tgfa, ticrr, timeless, tipin, top2a, topbp1, tp53, tp53bp1, tp53bp2b, tpra, tprb, tpx2, trip13, trpv6, ttk, ube2ib,
ufl1, usp28, waca, wapla, waplb, wdr76, wee1, wee2, ythdf2, zgc:162255, znf207a, znf207b, znf830, zwilch

GO term: regulation of cell cycle
Any process that modulates the rate or extent of progression through the cell cycle.
Identifier: GO:0051726
Synonyms: cell cycle modulation; cell cycle regulation; control of cell cycle progression; modulation of cell cycle progression; regulation of cell cycle progression; regulation of progression through cell cycle
Parent terms: is a regulation of cellular process
Regulates: regulates cell cycle
Child terms with annotated genes: regulation of mitotic cell cycle (129); regulation of cell cycle process (175); negative regulation of cell cycle (85); positive regulation of cell cycle (35); regulation of meiotic cell cycle (14)
